# interphase microtubule organizing center

Organism: Macaca mulatta
Source: Gene Ontology annotations
Aspect: cellular component
Evidence codes: IBA biological aspect of ancestor; IEA electronic annotation; ISS sequence or structural similarity

A microtubule organizing center found in interphase cells, which organize a longitudinal array of three to five MT bundles from the nuclear envelope during interphase. Each MT bundle is composed of two to seven MTs arranged in an antiparallel configuration, with the dynamic MT plus ends extending toward the cell tips and stable minus ends near the nucleus.

Genes annotated directly (4):
- DYNC2I1 (dynein 2 intermediate chain 1): colocalizes with, IBA; IEA
- DYNLT2B (dynein light chain Tctex-type 2B): colocalizes with, IEA
- MZT1 (mitotic spindle organizing protein 1): is active in, IBA
- NLRP3 (NLR family pyrin domain containing 3): located in, ISS

Identifier: GO:0031021
Synonyms: iMTOC; interphase microtubule organising center; interphase MTOC
Parent terms: is a microtubule organizing center
